# ulcerated autopod

Organism: Mus musculus
Source: Mouse Genome Informatics, Mammalian Phenotype annotations of single-gene genotypes

inflammatory, often suppurating lesions on the paws; often become necrotic

Genes whose perturbation gives this phenotype (5):
- Lamc2 (laminin, gamma 2): Lamc2<jeb>/Lamc2<jeb> PMID:20336083
- Ctsk (cathepsin K): Ctsk<tm1Ypl>/Ctsk<tm1Ypl> PMID:17210673
- Ptpn6 (protein tyrosine phosphatase, non-receptor type 6): Ptpn6<m1Btlr>/Ptpn6<m1Btlr> PMID:18806225
- Ntrk1 (neurotrophic tyrosine kinase, receptor, type 1): Ntrk1<tm1Bbd>/Ntrk1<tm1Bbd> PMID:8145823
- Ngfr (nerve growth factor receptor (TNFR superfamily, member 16)): Ngfr<tm1Jae>/Ngfr<tm1Jae> PMID:1317267

Identifier: MP:0000578
Synonyms: ulcerated paws
Parent terms: is a abnormal autopod morphology
